Organism: Homo sapiens
Source: Harmonizome dataset ChEA Transcription Factor Targets 2022 (part 2 of 2)
Set type: transcription factor
Association: target gene-transcription factor associations from low-throughput or high-throughput transcription factor functional studies
Measurement: association by data aggregation

Genes, continued:
SMIM15, ZNF324B, COX7A2L, CDK5R2, LRRFIP1, DCTN6, EIF4G1, CSTF1, SOX2, TXN2, PALLD, RRAGD, ARPC4-TTLL3, SEMA3E, ACSL1, TMEM217, RAP2B, EPN1, RANGAP1, MTMR7, ZNF92, LIN28B, KIF1A, DCAF13, ZBTB33,
FAM199X, NRXN1, GADD45G, BLOC1S3, TAF11, APOBEC3C, CHN2, UBXN8, ZNF526, ZNF574, FEM1C, B4GALT1, CEP85L, PTOV1, CHERP, STK17B, MTHFD2, CXCR4, ZNF133, PAIP2B, PNKP, GLRA3, TMEM177, MCUB, AKAP12,
SAE1, REEP5, SRSF12, TMEM165, ZNF284, CTNNB1, ACTL10, ZIC3, PRR5, PHOX2B, HDLBP, SKIL, DDR2, MRPL44, ZNF444, SHARPIN, TRAPPC2, GRAMD1A, NPHP1, DST, RDH14, BCR, LIMK1, RNF8, ADD1,
PMM1, SLC1A5, NDNF, TAB3, RBM5, THOC5, FKBPL, CDKAL1, NDUFAF3, U2AF1, FLT3LG, STK10, UNC13B, TTC1, SF3B1, GRWD1, MDH1, PWWP2A, MRPL40, MMP16, BICRAL, TNK2, RPS23, TMA7, SKP2,
ENPP3, ANGPT2, FPGS, CCDC150, PRR5-ARHGAP8, MRPS18A, MARS2, ELMOD2, CFAP410, ACAD9, LSM3, AMMECR1, POMZP3, PLEC, SREK1, PPIP5K2, GZF1, TMEM145, DCAF1, KIAA0825, PTK2B, PPP1R21, NTMT1, USP20, COXFA4,
DCK, ABHD8, BCL2L1, WIPF1, TBPL1, PNKD, OSBPL3, ACAP2, FAF2, RUVBL2, E2F3, ZDHHC2, MTFP1, TANGO2, TAF4, COQ10B, TMEM63B, LRATD1, GMNN, MND1, FBXL18, CISD2, ANP32B, ZNF341, TMEM120A,
ERMP1, CHN1, IAH1, SPIN1, THG1L, ETS2, ADGRA3, APEH, DTNBP1, PAICS, ETF1, SEC61G, BIN1, CYP51A1, ADCK5, BCL7B, OSBP2, ZBTB12, SURF1, YTHDF1, CBX7, LAPTM4B, PPP3CA, FHL2, GRINA,
RHOBTB3, HSPA9, ZNF829, MAOA, CBR4, IRF2, ZC3H15, ULBP3, REX1BD, TTC16, ZFHX4, PGLS, ZNF43, PAM, TCF7, ZMIZ2, LRRC2, SLC23A2, ORC2, EIF4A2, TBC1D23, EIF3B, MDH1B, RPL7A, ZBTB20,
SMIM20, ARHGEF1, CLCN4, ZNF76, MTERF3, PAK4, TPST2, NXT1, AP5S1, EXOG, GGT5, RND3, PHYKPL, TMEM238, INTS12, EHD3, YAE1, PDE7A, RABGAP1, ALS2CL, STIM2, FAM219A, NHP2, SPTBN1, KIF3C,
GPBP1, SLC27A4, HMOX1, LCA5L, ZBTB34, TMEM45A, PCNP, ADGRA2, ZNF274, HMGB3, EIF4EBP3, NPTXR, KXD1, PDE11A, SLC26A2, MROH1, TPST1, CNRIP1, ZNF845, PXK, FKBP9, COQ2, BUD23, RASA2, ADGRV1,
SUMF1, CAMLG, PKD2L2, TENT5A, SHPRH, ZNRF2, SCML2, IER5L, GMPPA, IKZF2, SCML4, HMGN4, PLXND1, CEP44, CCNJL, DZIP1L, EPHA3, PCNT, ANKH, CUTA, EIF3H, KCNK3, EPS15L1, SYCE3, KCTD17,
SMYD5, ZNF701, FAM220A, PRKCD, GSTT2, APMAP, GDF6, SAMD4B, TMEM65, JADE3, TMEM192, SLC4A2, TPRN, CCDC74A, PARP3, MCM9, THAP8, FOXK1, ETV5, ZNF12, CAMSAP1, RPP21, ANKRD39, DGCR6L, GATB,
ADPRH, RAB10, SYNJ2, CLPTM1, CHCHD4, PNPLA7, WDR97, BBS7, REXO4, ITPR1, RAB22A, EXOSC9, MTFR2, UBE2W, ARHGAP39, GFRA3, ANXA2R, DGS2, VCF2, PRDM15, HDAC10, CCDC126, KIF2A, CETN2, CRLS1,
NDRG1, CHDH, TMEM167A, TCEAL4, NELL2, DALRD3, PI4KA, ADAMTS19, TSPAN5, RETREG1, RPSA, GLYCTK, POC1A, WDR43, ARL13B, FAM3A, TFIP11, BTF3, CASTOR1, TMED4, TLR2, DOP1A, FAM32A, PROK2, STEAP1,
GRK6, USO1, NR3C2, QPCTL, NCS1, SRF, SRD5A3, DENND1A, NAT14, MIER3, DNAJC21, PIK3R1, PPP1R2, ZNF587B, DEFA6, PLIN2, USP46, ZSCAN22, SCUBE1, SLC35B2, MANBA, KRABD3, KCTD8, PTPN18, ABLIM3,
DDHD2, PLEKHA3, CLOCK, GPM6A, UBOX5, TCEA2, KBTBD2, GOPC, RBMX, HEMK2, TTC32, BOD1, ERAP1, KCNH2, AMT, ODF1, ZCWPW1, GAS2L1, TNS3, U2AF2, TM9SF4, NEFL, GSDME, ZNF527, ENHO,
PSD3, DIAPH2, DCTN4, BMP1, DAP, VWDE, FAM110B, SPTBN4, NME9, PPP1R7, RAB7A, ABCF3, TBC1D8, ZER1, WWC1, TMEM237, ERCC6L2, LRRFIP2, MOB1A, POM121C, EIF2B5, PPP2R2A, AMACR, ANKRD50, NANS,
DNM1, ANGPTL2, PHAX, TMEM42, MFSD1, ACTL6A, AIG1, WDR38, MICAL1, ROCK2, COPS5, BRAT1, PROSER3, HM13, PLS1, SULT4A1, ASXL1, STOX2, SGSM1, CCZ1, MAFF, EEF1A1, CCDC88A, ABCF2, MPC1,
SERHL2, CCDC97, MCTS1, STARD3NL, TAFA5, EDF1, NEU1, DSTN, GAB1, IGFBP3, CDC40, SERTAD3, POMT1, ABRAXAS1, RRAS, MAGEF1, SLC25A26, DCLK2, MOGS, ZNF322, CDC42EP3, E2F5, FRS3, ITGA1, LONRF1,
RWDD2B, NT5DC1, MXD1, PTMA, RPS14, FBXW5, ICE1, CLASRP, TCOF1, PDGFRB, KDM3B, CMTM7, ZNF227, ZBTB2, ID2, TMUB1, SPR, ZNF304, GLO1, SCRN3, KCNG3, TRNT1, TBC1D32, ZBTB49, TBL1X,
DDA1, MSH2, MSL3, PELI1, MED10, DUSP11, SNX13, SUSD1, MRPL1, DDX46, GLCCI1, TRMT2A, TCEA1, BMP7, DHRSX, ZMAT3, EXOSC4, FGFR4, DUSP7, KLHL8, KIF3B, MTURN, ZNF226, EXOC7, ZNF862,
CBY1, RBM42, FABP5, ZNF41, COPS9, RASSF1, SAYSD1, EXOSC5, SUN2, WBP2NL, ALCAM, UPP1, CIP2A, H2BC9, WDR4, MARCHF3, AGTR1, LBH, POPDC3, TTLL12, TPD52, RUNDC3B, SMIM7, FOXA3, SUPT5H,
CNNM4, KBTBD11, ZNF586, VILL, OST4, KLF10, OGT, TOB2, SEC13, SELENOO, OSTC, FAM241A, IKBKB, ERICH1, ZNF300, TIMCC, DBP, LRRC26, PMEPA1, ZFAND2A, GINS1, CNPY3, ZNF260, MAU2, TDP2,
ZNF853, DBF4, MAPRE3, MFHAS1, SKP1, UCK1, C1GALT1, HNRNPA0, TGFBRAP1, UBE2E2, WDR75, GTF3C2, PAX5, UBE2J1, GNE, NSD1, SNRPB, CENPB, AAK1, PLGRKT, PSMD8, SORBS2, EEF1A2, B4GALT4, UFSP2,
MYT1L, OSTM1, INO80D, ZNF224, CCDC9, FRG1, UBE2G2, LTV1, TTI2, CPEB2, MBNL1, FBXO10, SDCBP2, FAM135A, PCBD2, SLC39A14, PGF, PDXK, CUL9, ADGRB3, PPP1R14A, MOB4, PAK3, LIAS, DBH,
SEMA3A, TOMM5, GGH, CRCP, WDCP, CNPY4, CENPM, AKT2, PPM1N, HINT2, LARS2, JOSD1, SLC35E1, SLC8A1, MMAA, FGFR1, IP6K1, CXADR, PCYOX1L, FAM78A, GDNF, SPATA24, PKN3, FKBP15, DGCR6,
NAA20, ZNF383, KCNQ5, QSOX2, MPV17, PKN1, FAM86B1, UNC80, NSD3, URI1, STX16, GRPEL1, TTC28, RGS3, ZBTB26, ZNF180, SNRNP70, PTBP3, CLCN2, MMP11, TOMM22, RHOBTB2, TBC1D10A, MAPK14, SCLY,
UBAP1, WDR82, XKR7, PER2, TBC1D1, LIN37, TOP3B, HMCES, EIF3K, HUS1, ATP1A3, MAPK10, PXDN, THOC7, EXOSC2, ILKAP, CSTF2, ATP6V1H, P4HA2, DOLPP1, WDR31, OTUD6B, PPARD, MRPL33, CTSK,
RNF150, LRBA, STRN, RRM2B, CRELD1, RNF146, ZFAND1, CYP2U1, PPM1M, PRPS1, FBXO32, TMEM108, IBTK, NRBP1, RNGTT, CREBRF, GPAA1, ANKRD44, PUF60, PRKAG2, AOPEP, RMP64, ADAMTS6, LOC728743, FARP2,
HADHA, RUNX1T1, RNF145, KIZ, RIMS2, GPD2, FTCDNL1, CARNMT1, ZNF507, PCBP4, CLHC1, ADAMTS1, TBC1D17, GPSM3, LRRC74B, HPRT1, GBE1, PGRMC1, SAP30, RBM12B, EFCAB6, LKAAEAR1, CCNYL1, NELFCD, FBXO25,
CDC42SE2, MCC, ZNF331, DMTF1, RPGR, CNPPD1, PPP1R13L, ARL8B, TMEM14C, RGS17, PPP6R2, SNX14, UBE2L3, MZT2B, NEMP2, AP2A1, HOMER3, GRK3, PRIMPOL, CLU, POLR2K, AGTPBP1, GALM, CFAP97, PPP2R5D,
CLVS1, LRP12, ZNF517, NSMAF, DNPH1, UNC50, APBB3, DDX3X, KLHL18, SYN2, ATP6V0E1, MRFAP1L1, AP3M2, ACTR3B, HMGCS1, ZNF773, SPTLC1, MIS18A, FAM50A, CENPU, LETM1, EFNB1, UBR2, POP7, NIPSNAP2,
PPP4R2, DEPDC5, ZNF513, FAM110A, IFNGR1, COL23A1, RASGEF1B, AFTPH, CHMP3, CAST, TRIB3, TRIB2, MAPKAPK3, SLA, GALNT14, GRPEL2, SIX2, GTF3C6, TARS1, ACYP2, UBA52, LRPPRC, SGSM3, NRG2, SLC29A1,
TMEM44, METTL5, YWHAG, GMEB2, HEBP2, PLA2G12A, RGS9BP, ZNF777, TRAM1L1, FKBP8, GEMIN6, SHISA5, OCIAD1, MEIS1, CABLES2, GAPVD1, GEM, NDOR1, DLL3, LIMK2, LMNB1, DAGLB, FTL, ZNF776, H2AC8,
RAB1A, ITPRID2, IRF2BP1, GDAP1, TBC1D31, TREX1, RWDD4, SPOUT1, HCFC1, KIAA1586, PKIB, HS3ST6, HNRNPAB, ZNF717, PCDH10, APOM, ADAM17, ARHGAP33, IQSEC1, HAT1, BAG2, GTPBP2, COX6C, PASK, ITGA4,
APC, BRD3, ARFGEF1, HMGCR, ZNF346, RPE, AGPAT1, CTDSP1, HSPB1, ANXA6, DMAC2, PEX5L, SERTAD2, COPS7B, GTF2I, DCHS2, ZNF181, RBM38, MAGIX, ADAT2, ZNF350, IFT57, ZCCHC3, FAM120B, MTMR9,
GARS1, CLCN3, FAM131A, GNAS, TTC27, RBM33, NELFB, SNU13, ZDHHC4, ZKSCAN7, TWF2, TTC38, CCZ1B, KIAA0319, ATP4A, SECISBP2, OSBPL2, DNMT3B, DARS1, IL12A, RECQL4, COX6B1, DNMT3A, SOBP, PRDX4,
EMILIN1, VSTM2A, FEV, FYTTD1, CLDN12, TNRC18P2, SEPTIN8, TBCB, TOPBP1, RFESD, EFR3A, ZNF766, PDCD5, ACTR8, GEMIN5, INIP, TACC1, ZNF449, SLC19A1, NFU1, MFF, SGO1, MYLIP, FBXO43, RAMP1,
ST6GALNAC4, PSMD6, THOC3, FBXL4, PEX7, SEMA3C, CDK7, LEMD2, CD200, SLC1A4, GPRIN1, MAN1A1, B3GNT2, MTM1, ZFP14, ALKAL1, OTULIN, PRODH, TAF1, VAV2, SACM1L, SLC7A11, SSUH2, GPER1, ID1,
MZF1, ZNF714, USP16, TOR1A, E2F1, KANK1, LATS1, SNAP91, FNIP2, CAB39, DONSON, C1GALT1C1L, TNRC6B, LYRM7, ZNF134, ASH2L, ETHE1, ISL1, GTF2H4, RABEPK, SYT3, GTF2E2, MAVS, ALMS1, TRABD,
SLC30A9, CCAR2, CASP6, HNRNPUL1, PDK1, NSMCE2, HNF4G, CSRNP3, LSM1, WDR54, CDV3, SH3BP5, RSPH10B, HPF1, PRPF6, WIPI2, POFUT2, ANAPC4, HTRA2, GCFC2, ZNF567, ERGIC1, UNC5D, FAM20C, PDE12,
ZNF429, NANP, NDUFAF6, IQGAP2, MON1A, MID1IP1, NCK1, SEPTIN9, GTPBP3, RNF19A, SLC33A2, ZNF425, RB1CC1, SLC10A3, FANCG, MARCKS, GPANK1, NHEJ1, MRRF, PARM1, DNAJB14, NDUFA10, TIMM50, NINL, RAF1,
SCAF4, BTBD9, MSMO1, PIK3R2, RNF149, YBEY, KDELR2, ZNF501, EOGT, DNPEP, AZF1, SNCA, CSNK1E, ZNF583, FBXO9, UVSSA, SLC25A53, ZNF599, CRBN, NDUFS4, SIRPA, ARMC9, RWDD1, VASP, PXYLP1,
CACNA2D3, NUP54, MTMR3, DNLZ, BZW1, SMARCB1, SLC9B1, RAB36, NDUFAF4, SH3TC1, GALT, ZNF622, PCCB, TNIP1, CHGB, TTC31, TFB1M, DOCK5, TMEM181, ITSN1, SLC30A5, MELK, CCDC134, MGAT3, ZEB2,
CSNK2A1, DOLK, CRISPLD1, POLR1E, ZNF780A, B4GALT7, PCGF1, ERLIN2, NPY, PRDM5, VPS50, RIPK2, RRP1, ZNF713, RNF44, RABL2A, DNASE1L1, FDFT1, ZBTB38, STX7, BEX3, ZNF185, CENPE, ABHD5, SH3RF1,
EYA1, PHF14, PFKL, STK25, RSRC1, ZDHHC23, ARFGAP3, WDR86, ZBTB21, MIEF1, ELP6, KCTD20, TPRKB, ATG4A, APLP1, TEAD3, EXOSC3, RNF14, TBC1D9, MEMO1, WDR41, GLA, PAIP2, EIF2B4, CDC25C,
COL5A1, SST, FILIP1L, NME6, HOXD8, LYPD5, XRN1, AKAP7, TRIM55, EXOC3, ABHD12, L3MBTL2, UNC13A, ANKHD1-EIF4EBP3, CHMP2A, TRMO, TNFAIP3, FRAS1, WDR48, CEBPZOS, DDC, SMU1, CAPNS1, CYB5R4, SV2C,
INTS8, NUP153, STRBP, TEX261, RP1L1, METTL21A, ARMCX5-GPRASP2, TSPAN17, ASB6, RCC1L, DMAC1, CMPK2, ZNF292, DIAPH1, SIAH2, RPL37A, REV1, TJAP1, PSMB1, TBC1D20, USP19, FAM8A1, TRMU, NUDCD3, TERT,
STAC, ESPNL, TMEM248, EHBP1, KLF11, CRAT, SYCP2L, SERINC5, CDKN2A, SFI1, DMWD, ULBP1, ZNF395, CTBP1, CYCS, SYNCRIP, VPS16, ZNF805, PMS1, VWA7, SLC25A42, SMIM26, MCCC2, GPX1, CNTN4,
USE1, HPS4, ATRN, ARL4C, MTTP, UBE2E3, SPEF2, RGS19, POU3F2, VMA21, PIK3CA, DNAH1, MEGF9, PNISR, RTKN, MTUS1, SMARCA5, PIKFYVE, TSEN34, AK4, SNCB, TP53I3, UBE3C, OSCAR, SNX33,
GATAD1, SGK1, SCAND3, FYN, MRPS30, KIF20A, HSF2BP, FBXO45, PLPP7, LPCAT1, CPEB4, FUT9, D2HGDH, ABCB8, CCT7, CHIC2, TMED9, ATP6V0E2, TUG1, ARIH2, SLC25A38, SLC2A6, RPS21, DGCR8, TTLL4,
PINLYP, GPR107, CARMIL1, NUMBL, TMED7-TICAM2, ROBO2, UBQLN1, LARP7, CREB3, SLC2A4RG, ANKIB1, MREG, NT5C3A, GRIA2, REPS1, CDK5RAP2, NMNAT3, TMEM127, CPLANE1, COMMD8, IP6K2, RTL8C, SHLD1, SNRPB2, HARS2,
LRRC8A, ALK, SESN1, MFSD8, TNIP2, TCFL5, RANBP6, NAGK, OCEL1, KCNAB1, TMEM41A, TMEM267, RHBDD1, ZNF367, PPIG, TSC22D2, RABL6, ENTPD4, B3GALT4, NOCT, CCDC112, SLC38A3, PON2, ATP5MF-PTCD1, ITGAV,
YJEFN3, VPS26C, POLH, GK5, USP13, SDF2L1, OSTF1, MRPS25, PET117, RAI14, UCKL1, HMGB2, CALR3, ZNF445, ARMC1, BTG3, ART4, ZDHHC21, GPCPD1, DCAF16, KCTD18, MAP3K4, EPAS1, ZNF524, ACTR2,
CC2D1A, TMEM198, TASOR, UBE2R2, IMPDH2, ESF1, GALNT10, TRIM23, PECR, POLR3G, XRCC1, ETV1, NUDT3, PTPRN, TACC3, APBB2, SUMO3, FIGNL1, EGLN2, POLD2, ANAPC13, NEURL1B, NCBP2AS2, CA13, ECT2,
ATP8A1, PIGA, PEX26, DDX1, DNAJC13, PPP1R15A, SLC39A8, PLEKHM3, ZNRF3, CIMIP2C, NECAB3, ROBO1, SYNGR4, SLC20A1, TOX, ESCO2, ZFP36L2, ZNF584, ZNF706, LIG1, ESYT2, CBLB, PBX3, BRSK1, GTF2H5,
ISOC2, SENP5, RFC1, PHIP, DNAL4, STEAP1B, SMDT1, LCLAT1, PDCD6, ZNF575, SDC1, SS18L2, PRR16, VTA1, CHD7, LSM14B, RPS18, NPEPL1, SEC31A, ZNF138, PPA2, NEK10, PAIP1, METTL8, DDX39B,
ARPC5L, PFN2, MYO1B, AIMP1, ITGA6, FXN, MTCH1, PDCD10, DPYSL3, COPG1, DUSP1, IDH1, CHEK2, WDR44, XPA, ANAPC1, KBTBD8, RNF2, H2AZ2, APP, SMG9, CENPH, PURA, VAPB, GART,
RAB8A, TSPAN13, RPS10-NUDT3, CCDC167, SLC4A1AP, ASF1A, RTCB, TMEM230, AGA, TFR2, CSGALNACT1, WDR13, PTPA, PAK2, EEPD1, ZBTB24, ANK2, SPATS2L, BLVRA, PHOSPHO2-KLHL23, RBX1, SH3YL1, CORO2A, TUBE1, PUM2,
PHF7, CLK4, UXS1, TOMM7, CBX6, RICTOR, ZNF585A, CLTA, ZNF81, FAM168B, ABHD6, CYP1B1, ZNF177, MAP3K13, CYTH3, BCLAF1, AFF4, USP49, ILRUN, ANXA5, ZCCHC18, PLCXD2, MAP2, STIMATE-MUSTN1, TRIM28,
RAB23, RLIM, GCNT1, ZBBX, BEND6, RBM22, ZNF175, PLAT, NRROS, DDIT3, UBE2K, HNRNPL, MTX3, RUVBL1, URGCP-MRPS24, PAG1, EML4, IDNK, KDM6A, H2AC15, IRGQ, YPEL5, RAB11FIP5, NTNG2, CDK6,
CYSTM1, TTC21A, PAK6, ANKRD28, YTHDC2, PPP2R3A, NOL4L, ASCC3, FAM174A, MSH6, LDB2, PLPP6, ZNF580, ZNF512B, FANCE, GTF2IRD1, NOP58, KLHL5, IPO11, NSMF, ERF, SARS2, HINT1, CAMK4, TXNRD2,
TAX1BP1, MANEA, MRPL34, SMIM14, ADAP1, EEF1B2, YKT6, ZFYVE16, UQCRFS1, ZNF70, NUDCD2, COMMD5, GUSB, KAT6A, LSM5, WNT6, SYT5, ANKS6, FBXO38, CCDC138, FLRT3, MTMR14, SETX, WIPF3, UFL1,
MED27, JAGN1, GBA2, ATRAID, AGO2, ST6GAL1, RSPH3, ZNF573, CCDC25, TBC1D7, PPFIA3, CHMP5, PJA1, ANKRD54, HIGD2A, DYNC1I1, GNL1, HNRNPC, ELOVL4, JADE1, FCGRT, VGLL4, PLEKHF2, CNKSR3, TRMT10C,
SGO2, DYNLT1, DHX15, STK17A, ZNF302, CTU1, SLC30A6, SIPA1L3, ICA1L, GCLC, RPL24, APOBEC3F, CCDC74B, FASTKD1, DCAF10, PLAAT1, ZC3H4, ZNF107, ZNF789, BTBD3, ZNF256, APPL1, SLC52A1, APLF, HECA,
IRF3, GRK4, EDEM1, SPATS1, CCDC124, ZNF398, PLPBP, MB, EMD, ACTR1B, AK1, CHAF1B, PRMT1, SCFD2, ZNF721, SPEG, ACO1, HSPA4L, PTPRG, AARS2, AP1B1, TMEM115, TMEM185A, ZNF569, RAD51AP2,
PPP2R1A, PSME4, CSNK1A1, CDKL3, ZNF211, RAD18, RPS16, CDCA7, TNFRSF21, HIBADH, DHX30, MAEA, KIAA0232, PRKCE, FNDC3B, DAPK1, GABBR1, INTU, ZSCAN21, TJP2, WDR33, TSPAN7, ANK1, PPP1R37, BCHE,
CLVS2, TOP1MT, JMY, STAMBP, PMS2, RHOB, RTL8B, SLC6A6, PPIA, CBR1, BAZ2B, WDR36, ZNF74, CISH, THUMPD3, BRD10, LAGE3, PIK3IP1, ENOPH1, BRI3, BCL2L13, PFDN1, ZNF875, DENND6B, HGF,
SIRT2, RPUSD3, RAC2, GATAD2A, RABGEF1, AADAT, HDAC9, SLC2A8, RPS19, GMPPB, MYO9B, AP2S1, COPS4, DNAAF5, MPDZ, TMEM68, MAK16, CHST10, ADSL, MAMSTR, PANK3, MTDH, RRAGA, ARL15, NIPSNAP3B,
MED14, ZNF337, SMC2, YTHDC1, ZFAND3, ZSCAN16, OSBPL6, TAF8, LRRC73, NRM, GUF1, MAB21L2, RTN4, MRPL18, PAQR9, FMNL2, STC2, CD83, GGA1, BEX1, DEPDC1B, LPIN1, QRICH1, DPH3, PLCB1,
LYRM2, PEG10, GALNT11, CENPP, RNASET2, RALA, PRKCI, TECPR1, ATP2C1, DUSP26, GLI2, ATRIP, CCDC117, LYSMD3, DDTL, NUP214, STAG2, USP39, DNAJC19, KANSL1L, SLC35G2, POM121, ZBTB11, FAM167A, FARSB,
GPAT4, ZNF749, SDK1, WDR5, TMEM243, ZBTB35, CRMP1, FKBP14, MRPS24, SDAD1, PGPEP1, DCBLD2, MAP3K1, TSTD2, TMEM121B, BEND4, ZXDA, XKR9, MDN1, TCAIM, HTR1E, MIOS, SAR1B, HABP4, ZNF607,
ZNF850, RIPPLY2, ZNF251, CKS2, STMN4, PDXP, ARRDC3, SAPCD2, WDR55, VIRMA, PPARGC1B, ZNF548, DEK, CPSF1, SSBP2, SYBU, DIP2A, TMA16, SLC10A4, ABHD10, SPHK2, LRRD1, MRPL53, KCTD6, INTS10,
H3C1, PLK2, TNFRSF13C, ABLIM2, SPOPL, NOL7, NUP35, DUSP19, DELE1, ALG13, CWC22, GUCY1B1, EEF1D, NRSN1, LEKR1, BMP2K, ATXN1, ATG10, SELENOM, FAM156A, HOXD1, RAPGEF4, DNAJB11, NRARP, CRTAP,
IL17RD, LETM2, RNPEPL1, FAXDC2, PAPSS1, PICK1, AUH, FOXP1, ZNF587, NOP53, RANBP9, PAQR3, FOXRED2, ZNF746, GPR155, SLC25A6, ADI1, GNB1L, CDKN1A, ADRM1, RAPGEF2, SOD2, TMEM17, PNMA2, AKAP9,
HJURP, ASAP1, LIN54, RSPH1, H1-2, TTC9B, EFHB, GATA2, UNC45A, UNC5A, HAUS5, AASDH, EPS8L1, PNRC1, PIGP, CEP78, CAMKV, CRYBG3, ELOVL6, NAPA, RAB11FIP1, SEC63, SOX9, COMMD2, METAP1D,
HNRNPK, PGK1, TERF1, PDZRN3, MCM2, KREMEN1, ZNF792, ZNF711, SRBD1, TNS1, SREBF2, MRPL3, ATG5, UBA5, MITD1, LARGE1, YWHAZ, SH3BGRL2, GEMIN7, ATP1B3, SPECC1L, QARS1, KCTD16, POP4, MAD2L1,
TRA2A, SARAF, ZNF546, CHST12, CD47, STXBP1, MLF1, DHFR2, TMEM106B, ZNF35, NIPBL, NUB1, MTREX, UMAD1, CLGN, AP5Z1, SLCO4A1, UBXN2B, TONSL, RBFOX2, GRAMD1C, CCDC12, PAFAH1B3, REEP2, KY,
TMX4, ADGRL1, RAB9B, RBM3, TFAP2B, GABPA, NCAPH2, ZNF217, MAP3K7, NCOA7, CAPN10, HSPA13, ADCYAP1R1, MTNR1A, DNAJB1, ATP5PO, DNAJA1, DECR1, RP9, OXSM, LEPROTL1, RTF2, CPE, BACH2, MTG2,
ALAD, SCAMP1, PKNOX1, SPRED2, PHACTR3, LAMTOR3, CAND2, SIK1, HAND1, ZSCAN25, NGLY1, NMD3, P3H2, CTSB, QDPR, SDHAF4, SMIM19, COX18, ZNF132, JARID2, JOSD2, BZW2, SSR1, ANKEF1, IGFBP2,
ATP5F1E, MED15, PUS10, SLC22A4, LIMCH1, TUSC2, RETSAT, ECHDC1, ZNF528, MACROH2A1, RHPN1, VPS13B, PRKD2, CCDC61, FAM171B, SGCB, CPNE9, PHLDB2, TRAPPC10, MANF, GRM2, DEDD2, NKX2-1, MRPL36, CXXC4,
ITGA9, SPIDR, G6PD, PCMTD2, LMBRD1, ZNF223, PEPD, PPIL2, CEP89, RPP14, PIH1D1, H2AC13, COQ3, GOLPH3, FKBP5, NICN1, CAMK2N2, RANBP2, DHX16, ALDH16A1, ZNF296, TPX2, VPS37D, HMGN1, RARS1,
ARHGEF10, LAMA5, KLHL29

Gene list: MYC-30127528-KELLY-HUMAN-BRAIN-NEUROBLASTOMA
Study: PMID:30127528
